# alcohol use disorder

Organism: Danio rerio
Source: Alliance of Genome Resources disease annotations
Evidence codes: IEA electronic annotation

A substance abuse that involves the recurring use of alcoholic beverages despite negative consequences.

Associated genes (377):
- si:ch211-203d1.3 (si:ch211-203d1.3): implicated via orthology, IEA based on ssh (Dme)
- gal: marker via orthology, IEA based on Gal (Rno)
- st3gal2: marker via orthology, IEA based on St3gal2 (Rno)
- kdm5ba: implicated via orthology, IEA based on Kdm5 (Dme)
- nr3c1: implicated via orthology, IEA based on Nr3c1 (Rno)
- ncstn: marker via orthology, IEA based on Ncstn (Rno)
- brd9: implicated via orthology, IEA based on swsn-9 (Cel)
- fosab (Fos proto-oncogene, AP-1 transcription factor subunit b): marker via orthology, IEA based on Fos (Rno)
- fgf2 (fibroblast growth factor 2): implicated via orthology, IEA based on Fgf2 (Rno)
- si:dkey-239j18.2: implicated via orthology, IEA based on CtsL1 (Dme)
- ctbp2a: implicated via orthology, IEA based on ctbp-1 (Cel)
- pik3cb: implicated via orthology, IEA based on Pi3K92E (Dme)
- cyp2y3: marker via orthology, IEA based on CYP2E1 (Hsa)
- hcrt: implicated via orthology, IEA based on Hcrt (Rno)
- cyp27b1 (cytochrome P450 family 27 subfamily B member 1): marker via orthology, IEA based on CYP27B1 (Hsa)
- il6: marker via orthology, IEA based on IL6 (Hsa), Il6 (Rno)
- ryr3: implicated via orthology, IEA based on RyR (Dme)
- grin1a: implicated via orthology, IEA based on GRIN1 (Hsa)
- pomca: marker via orthology, IEA based on Pomc (Rno)
- slc1a2b: marker via orthology, IEA based on Slc1a2 (Rno)
- slc6a4a: implicated via orthology, IEA based on SLC6A4 (Hsa)
- grin2ba: implicated via orthology, IEA based on GRIN2B (Hsa) | marker via orthology, IEA based on Grin2b (Rno)
- gstp1.2: implicated via orthology, IEA based on GSTP1 (Hsa)
- gpr52 (G protein-coupled receptor 52): implicated via orthology, IEA based on DopEcR (Dme)
- atp1a1a.1: implicated via orthology, IEA based on eat-6 (Cel)
- rbpja: implicated via orthology, IEA based on Su(H) (Dme)
- arl6ip5b: implicated via orthology, IEA based on Jwa (Dme)
- ctsla: implicated via orthology, IEA based on CtsL1 (Dme)
- atp1a1b: implicated via orthology, IEA based on eat-6 (Cel)
- gdnfb (glial cell derived neurotrophic factor b): marker via orthology, IEA based on GDNF (Hsa), Gdnf (Rno) | implicated via orthology, IEA based on Gdnf (Rno)
- adcy1a (adenylate cyclase 1a): implicated via orthology, IEA based on Adcy1 (Dme)
- actl6a: implicated via orthology, IEA based on swsn-6 (Cel)
- ryr2b: implicated via orthology, IEA based on RyR (Dme)
- tlr8b: marker via orthology, IEA based on TLR8 (Hsa)
- ctsl.1: implicated via orthology, IEA based on CtsL1 (Dme)
- drd2b: implicated via orthology, IEA based on Dop2R (Dme)
- cts12: implicated via orthology, IEA based on CtsL1 (Dme)
- gfi1b: implicated via orthology, IEA based on pag-3 (Cel)
- hmgb1a: marker via orthology, IEA based on Hmgb1 (Rno); IEA based on HMGB1 (Hsa)
- grk4: implicated via orthology, IEA based on Gprk2 (Dme)
- cyp46a1.3: marker via orthology, IEA based on Cyp46a1 (Rno)
- rab3aa: implicated via orthology, IEA based on rab-3 (Cel)
- smarcc1b: implicated via orthology, IEA based on swsn-1 (Cel)
- rab3b: implicated via orthology, IEA based on rab-3 (Cel)
- map4k2: implicated via orthology, IEA based on hppy (Dme)
- ssh1b: implicated via orthology, IEA based on ssh (Dme)
- fmr1: marker via orthology, IEA based on Fmr1 (Rno)
- avp: marker via orthology, IEA based on Avp (Rno)
- gria1a (glutamate ionotropic receptor AMPA type subunit 1a): marker via orthology, IEA based on Gria1 (Rno)
- rbfox1: implicated via orthology, IEA based on RBFOX1 (Hsa)
- ppp1r3b: implicated via orthology, IEA based on Gbs-70E (Dme)
- aldh2.1: implicated via orthology, IEA based on ALDH2 (Hsa)
- eps8l1b: implicated via orthology, IEA based on aru (Dme)
- gabra2a: implicated via orthology, IEA based on GABRA2 (Hsa)
- zgc:174154: implicated via orthology, IEA based on CtsL1 (Dme)
- atp1a1a.2: implicated via orthology, IEA based on eat-6 (Cel)
- egfra: implicated via orthology, IEA based on Egfr (Dme)
- st6galnac2: marker via orthology, IEA based on St6galnac2 (Rno)
- st6gal1: marker via orthology, IEA based on ST6GAL1 (Hsa)
- hmgb1b (high mobility group box 1b): marker via orthology, IEA based on HMGB1 (Hsa); IEA based on Hmgb1 (Rno)
- drd4b: implicated via orthology, IEA based on DRD4 (Hsa)
- oxtra: implicated via orthology, IEA based on OXTR (Hsa)
- grk7b: implicated via orthology, IEA based on Gprk2 (Dme)
- gria2a: marker via orthology, IEA based on Gria2 (Rno)
- dclk2b: marker via orthology, IEA based on Dcx (Rno)
- praf2 (PRA1 domain family, member 2): implicated via orthology, IEA based on Jwa (Dme)
- il10 (interleukin 10): marker via orthology, IEA based on Il10 (Rno)
- crebbpb: marker via orthology, IEA based on Crebbp (Rno) | implicated via orthology, IEA based on nej (Dme)
- igf2a (insulin like growth factor 2a): marker via orthology, IEA based on IGF2 (Hsa)
- appb: marker via orthology, IEA based on App (Rno)
- grin2bb: marker via orthology, IEA based on Grin2b (Rno) | implicated via orthology, IEA based on GRIN2B (Hsa)
- acads (acyl-CoA dehydrogenase short chain): implicated via orthology, IEA based on ACADS (Hsa)
- prkcha: implicated via orthology, IEA based on Pkc98E (Dme)
- napepld: marker via orthology, IEA based on Napepld (Rno)
- zgc:174855: implicated via orthology, IEA based on CtsL1 (Dme)
- grk1b: implicated via orthology, IEA based on Gprk2 (Dme)
- erbb3a: implicated via orthology, IEA based on Egfr (Dme)
- notch1b: implicated via orthology, IEA based on N (Dme)
- adra1ab: implicated via orthology, IEA based on dop-4 (Cel)
- cfl2: implicated via orthology, IEA based on tsr (Dme)
- adh5: implicated via orthology, IEA based on Adh5 (Rno)
- pomcb (proopiomelanocortin b): marker via orthology, IEA based on Pomc (Rno)
- notch3: implicated via orthology, IEA based on N (Dme)
- oprd1b: implicated via orthology, IEA based on OPRD1 (Hsa), Oprd1 (Rno) | marker via orthology, IEA based on Oprd1 (Rno)
- smarce1: implicated via orthology, IEA based on swsn-3 (Cel)
- drd4a: implicated via orthology, IEA based on DRD4 (Hsa)
- rhbdl1: implicated via orthology, IEA based on rho (Dme)
- dpf1: implicated via orthology, IEA based on dpff-1 (Cel)
- fosaa: marker via orthology, IEA based on Fos (Rno)
- akt2: implicated via orthology, IEA based on Akt (Dme)
- slc1a2a: marker via orthology, IEA based on Slc1a2 (Rno)
- kdm5a: implicated via orthology, IEA based on Kdm5 (Dme)
- rab3ab (RAB3A, member RAS oncogene family, b): implicated via orthology, IEA based on rab-3 (Cel)
- prkcbb: implicated via orthology, IEA based on Pkc53E (Dme), inaC (Dme)
- htr2cl1: implicated via orthology, IEA based on Htr2c (Rno)
- oxt: marker via orthology, IEA based on OXT (Hsa); IEA based on Avp (Rno)
- chrna5: implicated via orthology, IEA based on unc-63 (Cel)
- gad1a: implicated via orthology, IEA based on unc-25 (Cel)
- drd1b: implicated via orthology, IEA based on Dop1R1 (Dme)
- kdm6bb: implicated via orthology, IEA based on Utx (Dme)
- prlhr2b: implicated via orthology, IEA based on npr-1 (Cel)
- kcnma1b (potassium calcium-activated channel subfamily M alpha 1b): implicated via orthology, IEA based on slo (Dme), slo-1 (Cel)
- gstp1.1: implicated via orthology, IEA based on GSTP1 (Hsa)
- calcrla: implicated via orthology, IEA based on seb-3 (Cel)
- cnr2: marker via orthology, IEA based on Cnr2 (Rno)
- ncam1b: marker via orthology, IEA based on Ncam1 (Rno)
- igf2b: marker via orthology, IEA based on IGF2 (Hsa)
- akt3a: implicated via orthology, IEA based on Akt (Dme)
- bbs1: implicated via orthology, IEA based on bbs-1 (Cel)
- cat: marker via orthology, IEA based on Cat (Rno)
- kdm3b: implicated via orthology, IEA based on Kdm3 (Dme)
- rac3b: implicated via orthology, IEA based on Rac1 (Dme)
- prkcba: implicated via orthology, IEA based on Pkc53E (Dme), inaC (Dme)
- atf1: implicated via orthology, IEA based on CrebB (Dme)
- bace1: marker via orthology, IEA based on Bace1 (Rno)
- fdft1 (farnesyl-diphosphate farnesyltransferase 1): marker via orthology, IEA based on Fdft1 (Rno)
- chrnb3a: implicated via orthology, IEA based on unc-63 (Cel)
- si:ch73-383l1.1: implicated via orthology, IEA based on Egfr (Dme)
- mmp9: marker via orthology, IEA based on Mmp9 (Rno)
- smarca2: implicated via orthology, IEA based on swsn-4 (Cel)
- arf6b: implicated via orthology, IEA based on Arf6 (Dme)
- slc32a1: implicated via orthology, IEA based on unc-47 (Cel)
- rac1b: implicated via orthology, IEA based on Rac1 (Dme)
- tlr5a: marker via orthology, IEA based on TLR5 (Hsa)
- gfi1aa: implicated via orthology, IEA based on pag-3 (Cel)
- faah: implicated via orthology, IEA based on Faah (Rno)
- timeless (timeless circadian clock): implicated via orthology, IEA based on TIMELESS (Hsa)
- ep300b: marker via orthology, IEA based on Ep300 (Rno) | implicated via orthology, IEA based on nej (Dme)
- per2: marker via orthology, IEA based on Per2 (Rno)
- drd5a: implicated via orthology, IEA based on Dop1R1 (Dme)
- mapk1 (mitogen-activated protein kinase 1): marker via orthology, IEA based on Mapk1 (Rno)
- jmjd1cb: implicated via orthology, IEA based on Kdm3 (Dme)
- arid1b (AT-rich interaction domain 1B): implicated via orthology, IEA based on let-526 (Cel)
- ntf3: marker via orthology, IEA based on NTF3 (Hsa), Ntf3 (Rno)
- mgll (monoglyceride lipase): marker via orthology, IEA based on Mgll (Rno)
- pbrm1 (polybromo 1): implicated via orthology, IEA based on pbrm-1 (Cel)
- cyp46a1.2: marker via orthology, IEA based on Cyp46a1 (Rno)
- lrp1ab: marker via orthology, IEA based on Lrp1 (Rno)
- kdm6ba: implicated via orthology, IEA based on Utx (Dme)
- tph2: implicated via orthology, IEA based on TPH2 (Hsa), tph-1 (Cel) | marker via orthology, IEA based on TPH2 (Hsa), Tph2 (Rno)
- htr2ab: marker via orthology, IEA based on Htr2a (Rno)
- maoa: implicated via orthology, IEA based on MAOA (Hsa)
- grin2aa: marker via orthology, IEA based on Grin2a (Rno)
- map3k15: implicated via orthology, IEA based on nsy-1 (Cel)
- pdpk1b: implicated via orthology, IEA based on Pdk1 (Dme)
- mb: marker via orthology, IEA based on MB (Hsa)
- adcy1b: implicated via orthology, IEA based on Adcy1 (Dme)
- ciz1a: implicated via orthology, IEA based on Pep (Dme)
- ntrk2a: marker via orthology, IEA based on Ntrk2 (Rno)
- map4k3a: implicated via orthology, IEA based on hppy (Dme)
- tgfb1a: marker via orthology, IEA based on Tgfb1 (Rno)
- psd2: implicated via orthology, IEA based on Efa6 (Dme)
- chrnd: implicated via orthology, IEA based on unc-63 (Cel)
- aldh2.2: implicated via orthology, IEA based on ALDH2 (Hsa)
- srebf2: marker via orthology, IEA based on Srebf2 (Rno) | implicated via orthology, IEA based on sbp-1 (Cel)
- penkb: marker via orthology, IEA based on Penk (Rno)
- clic3: implicated via orthology, IEA based on exc-4 (Cel)
- prkacaa: implicated via orthology, IEA based on Pka-C1 (Dme)
- cnr1: marker via orthology, IEA based on Cnr1 (Rno)
- erbb4b: implicated via orthology, IEA based on Egfr (Dme)
- stxbp1b: implicated via orthology, IEA based on unc-18 (Cel)
- gabrb3: implicated via orthology, IEA based on GABRB3 (Hsa)
- smarca4a (SWI/SNF related BAF chromatin remodeling complex subunit ATPase 4a): implicated via orthology, IEA based on swsn-4 (Cel)
- clic2: implicated via orthology, IEA based on exc-4 (Cel), exl-1 (Cel)
- rbpjb (recombination signal binding protein for immunoglobulin kappa J region b): implicated via orthology, IEA based on Su(H) (Dme)
- fads2: implicated via orthology, IEA based on fat-3 (Cel), fat-4 (Cel)
- gdnfa: marker via orthology, IEA based on GDNF (Hsa), Gdnf (Rno) | implicated via orthology, IEA based on Gdnf (Rno)
- atp1a3b: implicated via orthology, IEA based on eat-6 (Cel)
- per3: marker via orthology, IEA based on Per3 (Rno)
- spi1b: marker via orthology, IEA based on Spi1 (Rno)
- si:zfos-411a11.2: marker via orthology, IEA based on CYP2E1 (Hsa)
- ctbp1l: implicated via orthology, IEA based on ctbp-1 (Cel)
- clic4: implicated via orthology, IEA based on exc-4 (Cel), exl-1 (Cel)
- erbb3b: implicated via orthology, IEA based on Egfr (Dme)
- htr3b: implicated via orthology, IEA based on HTR3B (Hsa)
- prkacbb: implicated via orthology, IEA based on Pka-C1 (Dme)
- gabbr2: implicated via orthology, IEA based on GABBR2 (Hsa)
- sele: marker via orthology, IEA based on SELL (Hsa)
- srebf1: implicated via orthology, IEA based on sbp-1 (Cel)
- ngfa: marker via orthology, IEA based on NGF (Hsa), Ngf (Rno)
- phf10: implicated via orthology, IEA based on phf-10 (Cel)
- pcsk2 (proprotein convertase subtilisin/kexin type 2): implicated via orthology, IEA based on egl-3 (Cel)
- acss2l: implicated via orthology, IEA based on AcCoAS (Dme)
- nr3c2: implicated via orthology, IEA based on Nr3c2 (Rno)
- rasa1b: implicated via orthology, IEA based on vap (Dme)
- npy: implicated via orthology, IEA based on NPY (Hsa), Npy (Rno)
- dbh: implicated via orthology, IEA based on DBH (Hsa), Tbh (Dme)
- crhbp: implicated via orthology, IEA based on CRHBP (Hsa)
- comta: implicated via orthology, IEA based on COMT (Hsa)
- tlr5b: marker via orthology, IEA based on TLR5 (Hsa)
- unc13bb: implicated via orthology, IEA based on unc-13 (Dme)
- rac3a (Rac family small GTPase 3a): implicated via orthology, IEA based on Rac1 (Dme)
- crhb: marker via orthology, IEA based on Crh (Rno)
- smarcc2: implicated via orthology, IEA based on swsn-1 (Cel)
- tlr7: marker via orthology, IEA based on TLR7 (Hsa)
- sod1: marker via orthology, IEA based on Sod1 (Rno)
- vipb: implicated via orthology, IEA based on VIP (Hsa)
- ppp1r3c2b: implicated via orthology, IEA based on Gbs-70E (Dme)
- comtb: implicated via orthology, IEA based on COMT (Hsa)
- bdnf: marker via orthology, IEA based on BDNF (Hsa), Bdnf (Rno)
- ankk1: implicated via orthology, IEA based on ANKK1 (Hsa)
- crhr1: implicated via orthology, IEA based on CRHR1 (Hsa)
- pbrm1l: implicated via orthology, IEA based on pbrm-1 (Cel)
- abca1a: marker via orthology, IEA based on Abca1 (Rno)
- il1b: marker via orthology, IEA based on Il1b (Rno)
- casp3a: marker via orthology, IEA based on Casp3 (Rno)
- prlhr2a: implicated via orthology, IEA based on npr-1 (Cel)
- notch1a: implicated via orthology, IEA based on N (Dme)
- map4k6: implicated via orthology, IEA based on hppy (Dme)
- zgc:174153: implicated via orthology, IEA based on CtsL1 (Dme)
- ppp1r3cb: implicated via orthology, IEA based on Gbs-70E (Dme)
- htr2aa: marker via orthology, IEA based on Htr2a (Rno)
- gria1b: marker via orthology, IEA based on Gria1 (Rno)
- rest: marker via orthology, IEA based on REST (Hsa)
- oprd1a: implicated via orthology, IEA based on OPRD1 (Hsa)
- ppp1r3ca: implicated via orthology, IEA based on Gbs-70E (Dme)
- map4k3b: implicated via orthology, IEA based on hppy (Dme)
- atp1a1a.5: implicated via orthology, IEA based on eat-6 (Cel)
- pdyn: implicated via orthology, IEA based on PDYN (Hsa) | marker via orthology, IEA based on Pdyn (Rno)
- gsto2: implicated via orthology, IEA based on GstO1 (Dme)
- arid1aa: implicated via orthology, IEA based on let-526 (Cel)
- pparab: marker via orthology, IEA based on Ppara (Rno)
- tlr9: marker via orthology, IEA based on TLR9 (Hsa)
- shmt1 (serine hydroxymethyltransferase 1 (soluble)): implicated via orthology, IEA based on Shmt (Dme)
- htr1ab: implicated via orthology, IEA based on Htr1a (Rno)
- sox2: marker via orthology, IEA based on Sox2 (Rno)
- chrm5a: marker via orthology, IEA based on Chrm5 (Rno)
- ercc1: marker via orthology, IEA based on Ercc1 (Rno)
- gfi1ab: implicated via orthology, IEA based on pag-3 (Cel)
- pparaa: marker via orthology, IEA based on Ppara (Rno)
- homer2: implicated via orthology, IEA based on homer (Dme)
- chrna4b: implicated via orthology, IEA based on unc-63 (Cel)
- tlr8a: marker via orthology, IEA based on TLR8 (Hsa)
- stxbp2: implicated via orthology, IEA based on unc-18 (Cel)
- mmp2: marker via orthology, IEA based on Mmp2 (Rno)
- hnf4b: implicated via orthology, IEA based on nhr-49 (Cel)
- creb1a: implicated via orthology, IEA based on Creb1 (Rno); IEA based on Creb1 (Rno), CrebB (Dme) | marker via orthology, IEA based on Creb1 (Rno)
- si:dkey-126h10.1: implicated via orthology, IEA based on unc-47 (Cel)
- drd2a: implicated via orthology, IEA based on Dop2R (Dme)
- oprk1: marker via orthology, IEA based on Oprk1 (Rno) | implicated via orthology, IEA based on OPRK1 (Hsa)
- dagla: marker via orthology, IEA based on Dagla (Rno)
- kdm4b: implicated via orthology, IEA based on Kdm4B (Dme)
- rac1a: implicated via orthology, IEA based on Rac1 (Dme)
- clic1 (CLIC family member 1): implicated via orthology, IEA based on exc-4 (Cel), exl-1 (Cel)
- fdps: marker via orthology, IEA based on Fdps (Rno)
- npy8ar (neuropeptide Y receptor Y8a): implicated via orthology, IEA based on NPFR (Dme)
- prkcaa: implicated via orthology, IEA based on Pkc53E (Dme), inaC (Dme)
- atp1a2a: implicated via orthology, IEA based on eat-6 (Cel)
- vip: implicated via orthology, IEA based on VIP (Hsa)
- htr1b: implicated via orthology, IEA based on HTR1B (Hsa)
- erbb2: implicated via orthology, IEA based on Egfr (Dme)
- prkceb (protein kinase C, epsilon b): implicated via orthology, IEA based on Pkc98E (Dme)
- creb1b: implicated via orthology, IEA based on Creb1 (Rno), CrebB (Dme); IEA based on Creb1 (Rno) | marker via orthology, IEA based on Creb1 (Rno)
- ncam1a: marker via orthology, IEA based on Ncam1 (Rno)
- mapk3: marker via orthology, IEA based on Mapk3 (Rno)
- prkacba: implicated via orthology, IEA based on Pka-C1 (Dme)
- akt2l: implicated via orthology, IEA based on Akt (Dme)
- vwf: marker via orthology, IEA based on Vwf (Rno)
- clic5a: implicated via orthology, IEA based on exc-4 (Cel), exl-1 (Cel)
- ctslb.4: implicated via orthology, IEA based on CtsL1 (Dme)
- ngfb: marker via orthology, IEA based on NGF (Hsa), Ngf (Rno)
- cremb: implicated via orthology, IEA based on CrebB (Dme)
- prkchb: implicated via orthology, IEA based on Pkc98E (Dme)
- map4k5: implicated via orthology, IEA based on hppy (Dme)
- adra1bb: implicated via orthology, IEA based on dop-4 (Cel)
- rpl18a: marker via orthology, IEA based on Rpl18a (Rno)
- psda: implicated via orthology, IEA based on Efa6 (Dme)
- lrp1aa: marker via orthology, IEA based on Lrp1 (Rno)
- slc6a4b: implicated via orthology, IEA based on SLC6A4 (Hsa)
- tlr2: marker via orthology, IEA based on TLR2 (Hsa)
- tph1a: implicated via orthology, IEA based on TPH1 (Hsa), tph-1 (Cel)
- ssh1a: implicated via orthology, IEA based on ssh (Dme)
- smarcd3a (SWI/SNF related BAF chromatin remodeling complex subunit D3a): implicated via orthology, IEA based on ham-3 (Cel), swsn-2.2 (Cel)
- prkcab: implicated via orthology, IEA based on Pkc53E (Dme), inaC (Dme)
- npy1r: marker via orthology, IEA based on Npy1r (Rno) | implicated via orthology, IEA based on NPFR (Dme)
- clocka: implicated via orthology, IEA based on CLOCK (Hsa)
- arid1ab: implicated via orthology, IEA based on let-526 (Cel)
- akt3b: implicated via orthology, IEA based on Akt (Dme)
- rsu1: implicated via orthology, IEA based on ics (Dme)
- jmjd7: implicated via orthology, IEA based on JMJD7 (Dme)
- homer3b: implicated via orthology, IEA based on homer (Dme)
- psph: implicated via orthology, IEA based on aay (Dme)
- akt1: implicated via orthology, IEA based on Akt (Dme)
- chrna6: implicated via orthology, IEA based on CHRNA6 (Hsa)
- tnfa (tumor necrosis factor a (TNF superfamily, member 2)): marker via orthology, IEA based on Tnf (Rno)
- grk5l (G protein-coupled receptor kinase 5 like): implicated via orthology, IEA based on Gprk2 (Dme)
- ctbp2l: implicated via orthology, IEA based on ctbp-1 (Cel)
- pik3cd: implicated via orthology, IEA based on Pi3K92E (Dme)
- cart2: implicated via orthology, IEA based on CARTPT (Hsa)
- drd4-rs: implicated via orthology, IEA based on DRD4 (Hsa)
- mc4r: implicated via orthology, IEA based on Mc4r (Rno)
- mapk8a: implicated via orthology, IEA based on Mapk8 (Rno), jnk-1 (Cel)
- hnf4a: implicated via orthology, IEA based on nhr-49 (Cel)
- mcm5: marker via orthology, IEA based on Mcm5 (Rno)
- dpf3: implicated via orthology, IEA based on dpff-1 (Cel)
- dpf2 (double PHD fingers 2): implicated via orthology, IEA based on dpff-1 (Cel)
- nrg1: implicated via orthology, IEA based on NRG1 (Hsa)
- pnoca (prepronociceptin a): implicated via orthology, IEA based on Pnoc (Rno)
- atp1a3a: implicated via orthology, IEA based on eat-6 (Cel)
- tlr3: marker via orthology, IEA based on TLR3 (Hsa)
- rac2: implicated via orthology, IEA based on Rac1 (Dme)
- grin1b: implicated via orthology, IEA based on GRIN1 (Hsa)
- sypb (synaptophysin b): marker via orthology, IEA based on Syp (Rno)
- cyp46a1.4: marker via orthology, IEA based on Cyp46a1 (Rno)
- per1b (period circadian clock 1b): marker via orthology, IEA based on Per1 (Rno)
- mapk10: implicated via orthology, IEA based on jnk-1 (Cel)
- crebbpa: implicated via orthology, IEA based on nej (Dme) | marker via orthology, IEA based on Crebbp (Rno)
- camk4: marker via orthology, IEA based on Camk4 (Rno)
- gsto1: implicated via orthology, IEA based on GstO1 (Dme)
- cyp46a1.1: marker via orthology, IEA based on Cyp46a1 (Rno)
- cast: marker via orthology, IEA based on Cast (Rno)
- appa: marker via orthology, IEA based on App (Rno)
- clockb: implicated via orthology, IEA based on CLOCK (Hsa)
- ryr1a: implicated via orthology, IEA based on RyR (Dme)
- kdm6al: implicated via orthology, IEA based on Utx (Dme)
- tph1b: implicated via orthology, IEA based on TPH1 (Hsa), tph-1 (Cel)
- mlxip (MLX interacting protein): implicated via orthology, IEA based on Mondo (Dme)
- ryr1b: implicated via orthology, IEA based on RyR (Dme)
- acta2: marker via orthology, IEA based on Actg2 (Rno)
- pdpk1a (3-phosphoinositide dependent protein kinase 1a): implicated via orthology, IEA based on Pdk1 (Dme)
- dpf2l: implicated via orthology, IEA based on dpff-1 (Cel)
- apc2: marker via orthology, IEA based on APC2 (Hsa)
- jmjd1ca: implicated via orthology, IEA based on Kdm3 (Dme)
- ctbp1: implicated via orthology, IEA based on ctbp-1 (Cel)
- pnocb: implicated via orthology, IEA based on Pnoc (Rno)
- atp1a1a.3: implicated via orthology, IEA based on eat-6 (Cel)
- kdm5bb (lysine demethylase 5Bb): implicated via orthology, IEA based on Kdm5 (Dme)
- eps8l1a: implicated via orthology, IEA based on aru (Dme)
- npy8br: implicated via orthology, IEA based on NPFR (Dme)
- cfl1l: implicated via orthology, IEA based on tsr (Dme)
- tlr1: marker via orthology, IEA based on TLR6 (Hsa)
- ep300a: implicated via orthology, IEA based on nej (Dme) | marker via orthology, IEA based on Ep300 (Rno)
- rhbdl3: implicated via orthology, IEA based on rho (Dme)
- oxtrb: implicated via orthology, IEA based on OXTR (Hsa)
- oprm1: implicated via orthology, IEA based on OPRM1 (Hsa)
- ppp1r3c2a: implicated via orthology, IEA based on Gbs-70E (Dme)
- prkacab: implicated via orthology, IEA based on Pka-C1 (Dme)
- kcnma1a: implicated via orthology, IEA based on slo (Dme), slo-1 (Cel)
- riox1: implicated via orthology, IEA based on NO66 (Dme)
- alyref: implicated via orthology, IEA based on Ref1 (Dme)
- arf6a: implicated via orthology, IEA based on Arf6 (Dme)
- sypa: marker via orthology, IEA based on Syp (Rno)
- madd: implicated via orthology, IEA based on aex-3 (Cel)
- kdm4c: implicated via orthology, IEA based on Kdm4B (Dme)
- kcnj6: implicated via orthology, IEA based on KCNJ6 (Hsa)
- chrna2a: implicated via orthology, IEA based on unc-63 (Cel)
- unc13a: implicated via orthology, IEA based on unc-13 (Dme)
- mapk8b: implicated via orthology, IEA based on Mapk8 (Rno), jnk-1 (Cel)
- casp3b: marker via orthology, IEA based on Casp3 (Rno)
- grk7a: implicated via orthology, IEA based on Gprk2 (Dme)
- smarcd1: implicated via orthology, IEA based on ham-3 (Cel), swsn-2.2 (Cel)
- psd3l: implicated via orthology, IEA based on Efa6 (Dme)
- drd1a: implicated via orthology, IEA based on Dop1R1 (Dme)
- arl6ip5a: implicated via orthology, IEA based on Jwa (Dme)
- grk1a: implicated via orthology, IEA based on Gprk2 (Dme)
- tlr4ba: marker via orthology, IEA based on TLR4 (Hsa), Tlr4 (Rno); IEA based on TLR4 (Hsa)
- npy4r: implicated via orthology, IEA based on NPFR (Dme)
- rab3db: implicated via orthology, IEA based on rab-3 (Cel)
- map4k1: implicated via orthology, IEA based on hppy (Dme)
- shmt2: implicated via orthology, IEA based on Shmt (Dme)
- gad1b: implicated via orthology, IEA based on unc-25 (Cel)
- oprl1: implicated via orthology, IEA based on Oprl1 (Rno)
- erbb4a: implicated via orthology, IEA based on Egfr (Dme)
- atp1a1a.4: implicated via orthology, IEA based on eat-6 (Cel)
- smarcd3b: implicated via orthology, IEA based on ham-3 (Cel), swsn-2.2 (Cel)
- casp8: marker via orthology, IEA based on Casp8 (Rno)
- prkcg: implicated via orthology, IEA based on Pkc53E (Dme), inaC (Dme)
- gfap: marker via orthology, IEA based on Gfap (Rno)
- grm5b (glutamate metabotropic receptor 5b): marker via orthology, IEA based on Grm5 (Rno) | implicated via orthology, IEA based on GRM5 (Hsa); IEA based on Grm5 (Rno)
- mki67: marker via orthology, IEA based on Mki67 (Rno)
- htr7a (5-hydroxytryptamine receptor 7a): implicated via orthology, IEA based on HTR7 (Hsa)
- grm5a (glutamate metabotropic receptor 5a): marker via orthology, IEA based on Grm5 (Rno) | implicated via orthology, IEA based on GRM5 (Hsa); IEA based on Grm5 (Rno)
- clic5b: implicated via orthology, IEA based on exc-4 (Cel)
- ryr2a: implicated via orthology, IEA based on RyR (Dme)
- cfl1: implicated via orthology, IEA based on tsr (Dme)
- kcnn2: marker via orthology, IEA based on Kcnn2 (Rno)
- chrnb3b: implicated via orthology, IEA based on unc-63 (Cel)

Identifier: DOID:1574
Synonyms: alcohol abuse; chronic alcoholic intoxication; ethanol abuse
Parent terms: is a substance abuse; is a Alcohol-Related Disorders
